Organism: Caenorhabditis elegans
Source: Gene Ontology annotations
Aspect: cellular component
Evidence codes: IBA biological aspect of ancestor

Genes annotated directly (1):
- hpr-17 (uncharacterized protein): part of, IBA

GO term: Rad17 RFC-like complex
A pentameric protein complex related to replication factor C, which loads a trimeric complex of checkpoint proteins (known as the checkpoint clamp or 9-1-1 complex) onto DNA at damage sites; functions in DNA damage cell cycle checkpoints. In Schizosaccharomyces pombe the subunits are known as Rad17, Rfc2, Rfc3, Rfc4, and Rfc5, while in Saccharomyces cerevisiae the subunits are known as Rad24p, Rfc2p, Rfc3p, Rfc4p, and Rfc5p.
Identifier: GO:0031389
Synonyms: Rad17-RFC; Rad17-RLC; Rad24p RFC-like complex; RFC (Rad17)
Parent terms: is a protein-containing complex; part of chromosome
